Organism: Rattus norvegicus
Source: Alliance of Genome Resources disease annotations
Evidence codes: IEA electronic annotation

Associated genes (2):
- Col4a3 (collagen type IV alpha 3 chain): implicated via orthology, IEA based on COL4A3 (Hsa)
- Col4a4 (collagen type IV alpha 4 chain): implicated via orthology, IEA based on COL4A4 (Hsa)

Disease: benign familial hematuria
A urinary system disease characterized by the presence of blood in the urine, thinning of the glomerular basement membrane and normal renal function that has material basis in heterozygous mutation in the COL4A3 gene or the COL4A4 gene on chromosome 2q36.3.
Identifier: DOID:0111365
Synonyms: BFH; familial hematuria; MICROSCOPIC HEMATURIA; Thin-Basement-Membrane Nephropathy; thin membrane nephropathy; TMN
Parent terms: is a autosomal dominant disease; is a Hematuria
